regulation of stem cell proliferation (GO:0072091)
Rattus norvegicus, miEAA, GO Annotations indirect mature

microRNAs (3):
rno-miR-214-3p, rno-miR-34a-3p, rno-miR-34a-5p
